Organism: Homo sapiens
Source: Harmonizome
Gene-disease associations curated from genetic association studies

PPARA, PPARD (cholesterol, hdl; triglycerides; diabetes, type 2; cholesterol, ldl; disease cluster belonging to disease group metabolic (Genetic Association Database))
IGF1 (diabetes, type 2; cardiovascular disease; birth weight; disease cluster belonging to disease group metabolic (Genetic Association Database))
HABP2 (cholesterol; triglycerides; atherosclerosis, coronary; disease cluster belonging to disease group metabolic (Genetic Association Database))
GJB2, SLC26A4 (hearing loss, sensorineural; sensorineural hearing loss; syndrome; disease cluster belonging to disease group unknown (Genetic Association Database))
UGT1A7 (pancreatitis; pancreatic cancer; disease cluster belonging to disease group cancer (Genetic Association Database))
TP53 (thyroid tumor progression; disease cluster belonging to disease group other (Genetic Association Database))
TLR4 (tumor necrosis factor-alpha responses; disease cluster belonging to disease group normalvariation (Genetic Association Database))
VDR (chronic renal failure.; disease cluster belonging to disease group renal (Genetic Association Database))
CFTR (blood pressure, arterial; cystic fibrosis; disease cluster belonging to disease group cardiovascular (Genetic Association Database))
ACE, AGT, CYP11B2 (end- stage renal disease (esrd); disease cluster belonging to disease group renal (Genetic Association Database))
AHR (lung neoplasms; occupational diseases; disease cluster belonging to disease group cancer (Genetic Association Database))
MTHFR (methylenetetrahydrofolate reductase deficiency)
NR3C1 (birth weight; growth disorders; insulin resistance; disease cluster belonging to disease group unknown (Genetic Association Database))
ADRB3 (features of the insulin resistance syndrome; disease cluster belonging to disease group other (Genetic Association Database))
VDR (birth weight; fetal growth retardation; intrauterine growth retardation; vitamin d deficiency; disease cluster belonging to disease group unknown (Genetic Association Database))
GSTM1 (lung cancer susceptibility)
MTHFR (invasive cervical cancer.; disease cluster belonging to disease group cancer (Genetic Association Database))
CXCL12, CXCR4, HIF1A, MDM2, TP53 (carcinoma, squamous cell; lymphatic metastasis; mouth neoplasms; disease cluster belonging to disease group cancer (Genetic Association Database))
F2 (intracranial thrombosis; stroke; disease cluster belonging to disease group cardiovascular (Genetic Association Database))
CXCL12, F5, IL1B, LDLR, PCSK9, TGFB1 (apoplexy; myocardial infarction; stroke; disease cluster belonging to disease group cardiovascular (Genetic Association Database))
HFE (anemia, sideroblastic; hemochromatosis; myelodysplastic syndromes; preleukemia; sideroblastic anemia; disease cluster belonging to disease group cancer (Genetic Association Database))
KCNQ1, TNF (diabetes, gestational; gestational diabetes mellitus ; insulin resistance; disease cluster belonging to disease group unknown (Genetic Association Database))
GALT, LCT (cataract; diabetes mellitus; disease cluster belonging to disease group vision (Genetic Association Database))
RET (adrenal gland neoplasms; adrenal neoplasm; carcinoma, medullary; medullary carcinoma; multiple endocrine neoplasia type 2a; pheochromocytoma; thyroid neoplasm; thyroid neoplasms; disease cluster belonging to disease group cancer (Genetic Association Database))
F2, F5, FGB (peripheral vascular diseases; systemic scleroderma; disease cluster belonging to disease group cardiovascular (Genetic Association Database))
APOB, APOE (apoplexy; hypoxia-ischemia, brain; stroke; disease cluster belonging to disease group cardiovascular (Genetic Association Database))
FTO (head and neck neoplasms; kidney neoplasms; lung neoplasms; neoplasms; obesity; disease cluster belonging to disease group cancer (Genetic Association Database))
HFE (hemochromatosis; obesity; disease cluster belonging to disease group metabolic (Genetic Association Database))
CTLA4 (infection; lymphohistiocytosis, hemophagocytic; disease cluster belonging to disease group infection (Genetic Association Database))
AGT (fibrosis; hepatitis c, chronic; liver diseases; liver diseases, alcoholic; disease cluster belonging to disease group unknown (Genetic Association Database))

Collection: GAD Gene-Disease Associations
